leucine-tRNA ligase activity (GO:0004823)
Homo sapiens, miEAA, GO Annotations indirect mature

microRNAs (35):
hsa-miR-373-5p hsa-miR-378a-5p hsa-miR-371a-5p hsa-miR-155-5p hsa-miR-616-5p hsa-miR-106b-5p hsa-miR-1303 hsa-miR-324-5p hsa-miR-6131 hsa-miR-183-5p hsa-miR-6843-3p hsa-miR-192-5p hsa-miR-21-5p hsa-miR-372-5p hsa-miR-3663-5p hsa-miR-193b-5p hsa-miR-411-5p hsa-miR-421 hsa-miR-371b-5p hsa-miR-331-3p hsa-miR-3155b hsa-miR-6848-3p hsa-miR-483-5p hsa-miR-92b-3p hsa-miR-5587-5p
hsa-miR-4781-3p hsa-miR-6801-5p hsa-miR-218-5p hsa-miR-215-5p hsa-miR-6832-5p hsa-miR-92a-3p hsa-miR-4716-5p hsa-miR-484 hsa-miR-3155a hsa-miR-197-3p
